double positive thymocytes (M126)
Homo sapiens, Blood transcription modules (Li and others, 2014)

Genes (13):
- APBB1 (amyloid beta precursor protein binding family B member 1)
- ASRGL1 (asparaginase and isoaspartyl peptidase 1)
- BCL11B (BCL11 transcription factor B)
- CD3E (CD3 epsilon subunit of T-cell receptor complex)
- CD4 (CD4 molecule)
- CHI3L2 (chitinase 3 like 2)
- LAT /// SPNS1
- MIR503HG (MIR503 host gene)
- PCSK5 (proprotein convertase subtilisin/kexin type 5)
- SH2D1A (SH2 domain containing 1A)
- SLC40A1 (solute carrier family 40 member 1)
- TCF4 (transcription factor 4)
- UBASH3A (ubiquitin associated and SH3 domain containing A)
